# Increased T Cell Number MP:0005015

Organism: Mus musculus
Source: Enrichr library MGI Mammalian Phenotype Level 4 2024
Set type: genes associated with a phenotype
Resource: http://www.informatics.jax.org/

Genes (87):
Bcl2l11, Arid4a, Tmem127, Ltbr, Tnfaip8l2, Ptpn22, Lyn, Nras, Tnfrsf21, Cpap, Aire, Nedd4, Lect2, Chst1, Dgka, Fos, Prkcb, Bcl10, Itgb2, Cd274, Nfkb2, Gnai2, Arid5a, Spi1, Ncf2,
Ptcra, Tnfsf13b, Gadd45a, Foxp3, St3gal2, S1pr2, Cdkn2c, Ccr6, Ppia, Spta1, Fasl, Mysm1, Prkdc, Il10, Cds2, Prkch, Rasgrp1, Rhoh, Asb2, Ccr9, Usp42, Cdkn1b, Ifng, Vav1, Lgals2,
Rassf5, Galr2, Lat, Vcam1, Ffar2, E2f1, Stat1, Entpd1, Havcr1, Dnajc3, B3gnt6, Nfatc2, Elk4, Dgkz, Pax5, Tlr2, Il2, Duoxa2, Zfyve16, Birc3, Pttg1, Ebf1, Ikzf1, Dock10, Ccr7,
Rel, Smc3, Klhl6, Prmt3, Ptprc, Socs4, Def6, Mir181d, Ace, Csf1, Akap9, Cblif
